Disease: Thyroid Hormone Resistance Syndrome
Species: Homo sapiens
Database: DisGeNET, all sources
UMLS: C2940786
Class: Disease or Syndrome

Score 0.3 or more (3):
- THRB (thyroid hormone receptor beta)
- TSHR (thyroid stimulating hormone receptor)
- TRHR (thyrotropin releasing hormone receptor)

Score 0.1 to 0.3 (4):
- THRA (thyroid hormone receptor alpha)
- NCOA1 (nuclear receptor coactivator 1)
- PTH (parathyroid hormone)
- TRIO (trio Rho guanine nucleotide exchange factor)

Score below 0.1, mostly text-mined (18):
SLC16A2, GNAS, TRH, XPR1, GH1, GHRH, SHBG, SLC5A5, SST, TG, THRSP, NKX2-1, PAX8, DDX25, DUOX2, ZNF764, CHNG3, SKAP1-AS2
